Organism: Homo sapiens
Source: Harmonizome dataset GeneRIF Biological Term Annotations
Set type: biological term
Association: gene-biological term associations from literature-supported statements describing functions of genes
Measurement: association by literature curation

Genes (13):
- CCN2 (cellular communication network factor 2)
- CYBB (cytochrome b-245 beta chain)
- FGB (fibrinogen beta chain)
- FLNA (filamin A)
- HLA-B (major histocompatibility complex, class I, B)
- IL33R (interleukin 33 receptor)
- MASP2 (MBL associated serine protease 2)
- MBL2 (mannose binding lectin 2)
- NPPA (natriuretic peptide A)
- NPPB (natriuretic peptide B)
- PON1 (paraoxonase 1)
- UTS2 (urotensin 2)
- VHL (von Hippel-Lindau tumor suppressor)

Set: regurgitation
